Organism: Mus musculus
Source: MSigDB 2026.2.Mm, GO biological process

Members (1275):
2610042L04Rik, Aak1, Aatk, Abi1, Abi2, Abi3, Abl1, Abl2, Acp3, Acp4, Acp5, Acvr1b, Acvr2a, Adar, Adarb1, Adcy10, Adcy8, Adcyap1, Adipoq, Adipor2, Adm2, Adnp, Adora1, Adora2a, Agap2,
Ager, Agk, Agt, Agtr1a, Aida, Aif1, Ajuba, Akap1, Akap13, Akap5, Akp3, Akt1, Akt1s1, Akt2, Akt3, Aktip, Alk, Als2, Ang, Ang2, Ang4, Ang5, Ang6, Angpt1, Angpt4,
Ankle2, Ankrd54, Anxa2, Apc, Apln, Apoa1, App, Araf, Areg, Arhgef2, Arhgef5, Ark2n, Arl2bp, Arpp19, Arr3, Arrb1, Arrb2, Asb3, Atf2, Atg14, Atm, Atr, Atxn1, Atxn7, Aurka,
Aurkb, Aurkc, Axin1, Axin2, Bag1, Bag4, Bak1, Bank1, Bard1, Bax, Bcar3, Bccip, Bcl10, Bcl2, Bcr, Bdkrb1, Bdkrb2, Bdnf, Bglap, Bglap2, Bglap3, Birc3, Birc5, Blk, Blm,
Blvra, Bmp2, Bmp4, Bmp7, Bpnt1, Bpnt2, Braf, Brat1, Brd4, Brsk1, Brsk2, Btk, Btrc, C1qtnf4, C1qtnf9, C3, C9orf72, Cab39, Cactin, Cacul1, Cad, Cadm1, Cadm4, Calca, Camk1,
Camk1g, Camk2a, Camk2b, Camk2d, Camk2g, Camk4, Camkk1, Camkk2, Camp, Capzb, Card10, Card14, Casp3, Cass4, Cav1, Cav3, Cbl, Ccdc159, Ccdc88a, Cck, Ccn2, Ccnb1, Ccnd1, Ccne1, Ccnt1,
Ccny, Ccnyl1, Cd109, Cd24a, Cd2ap, Cd300a, Cd3e, Cd4, Cd6, Cd80, Cdc14b, Cdc25b, Cdc42, Cdc42bpa, Cdc42bpb, Cdc42bpg, Cdc6, Cdca8, Cdk1, Cdk10, Cdk12, Cdk2, Cdk2ap1, Cdk4, Cdk5,
Cdk5r1, Cdk5r2, Cdk5rap1, Cdk5rap2, Cdk5rap3, Cdk7, Cdk9, Cdkn1a, Cdkn1b, Cdkn2a, Cdkn2c, Cdon, Ceacam1, Celsr3, Cemip, Cenpe, Cep43, Cep85, Cfl1, Chek1, Chek2, Chga, Chmp6, Chp1, Chp2,
Chrm5, Chrna3, Chrna7, Chuk, Cib1, Cilk1, Cimap3, Clec7a, Clip3, Clk1, Clk2, Clk3, Clk4, Cln3, Cmtm7, Cnksr3, Cnot7, Cnot9, Cntf, Cntn1, Col6a1, Comt, Cops2, Cops8, Coq8a,
Coro1c, Cox11, Creb1, Crebl2, Crh, Cripto, Cryaa, Csf1, Csf1r, Csk, Csnk1a1, Csnk1d, Csnk1e, Csnk1g1, Csnk1g2, Csnk1g3, Csnk2a1, Csnk2a2, Cspg4, Ctdnep1, Ctdp1, Ctdsp1, Ctdsp2, Ctdspl, Ctdspl2,
Ctf1, Ctnnd1, Cttnbp2nl, Cxcr2, Cxcr4, Dab1, Dab2, Dag1, Dapk1, Dapk2, Dapk3, Daxx, Dbndd2, Dclk1, Dclk2, Dclk3, Ddr1, Ddr2, Ddrgk1, Deptor, Dgka, Dgkb, Dgkd, Dgke, Dgkg,
Dgkh, Dgki, Dgkq, Dgkz, Dguok, Dhx34, Dlg1, Dmpk, Dmtn, Dnaja1, Dnajc3, Dok7, Drd1, Drd2, Drd5, Dscam, Dstyk, Dtnbp1, Dusp1, Dusp10, Dusp11, Dusp12, Dusp13b, Dusp15, Dusp16,
Dusp18, Dusp19, Dusp2, Dusp21, Dusp23, Dusp26, Dusp28, Dusp29, Dusp3, Dusp4, Dusp5, Dusp6, Dusp7, Dusp8, Dvl1, Dvl2, Dynll1, Dyrk1a, Dyrk1b, Dyrk2, Dyrk3, Ect2, Edn1, Ednra, Ednrb,
Eef1a2, Eef2k, Efemp1, Egf, Egfr, Ehd4, Eif2a, Eif2ak1, Eif2ak2, Eif2ak3, Eif2ak4, Eif2s1, Eif4g3, Elp1, Emp2, Eng, Enpp1, Enpp3, Ep300, Epha3, Epha7, Epha8, Ephb1, Ephb2, Ephx2,
Epm2a, Epo, Epsti1, Erbb2, Erbb4, Erc1, Ercc6, Ereg, Ern1, Ern2, Errfi1, Etaa1, Etnk2, Eya1, Eya2, Eya3, Ezh2, Fabp4, Fam20a, Fam20c, Fam220a, Fam3c, Fastk, Faxdc2, Fbh1,
Fbln1, Fbxo7, Fbxw11, Fcer1a, Fcsk, Fech, Fem1a, Fer, Fes, Fgd2, Fgd4, Fgf1, Fgf10, Fgf15, Fgf18, Fgf2, Fgf4, Fgf7, Fgf8, Fgfr1, Fgfr2, Fgfr3, Fgfr4, Fggy, Fgr,
Fig4, Firrm, Fiz1, Fkbp8, Flt1, Flt3, Flt3l, Flt4, Fmr1, Fn1, Fndc1, Fshr, Fyn, Fzd1, Fzd4, Fzd5, Fzd7, Fzd8, Gab1, Gadd45a, Gadd45b, Gadd45g, Galk1, Galk2, Garem1,
Gas6, Gbp4, Gck, Gckr, Gfra2, Ggnbp2, Ghr, Gimap6, Gjc2, Glmn, Glyctk, Gnas, Gnptab, Gnptg, Gp6, Gper1, Gpr180, Gpr39, Gprc5a, Gprc5b, Grb10, Grk1, Grk2, Grk3, Grk4,
Grk5, Grk6, Grm5, Gsk3a, Gsk3b, Gskip, Gstp1, Gstp2, Guk1, Gusb, Haspin, Hbb-bs, Hbegf, Hck, Hcst, Hdac3, Hdac6, Hes1, Hgf, Hgs, Higd1a, Hipk1, Hipk2, Hipk3, Hipk4,
Hk1, Hk2, Hmga2, Hmgb1, Hmgcr, Hnf1a, Hnf4a, Hnrnpu, Hpx, Hrg, Hsf1, Hsp90ab1, Hspa2, Hspa4, Hspa8, Hspa9, Hspb1, Hsph1, Htatip2, Htr2a, Hunk, Hus1, Ibtk, Icam1, Ifnar1,
Ifng, Igbp1, Igf1, Igf1r, Igfbp3, Ighe, Ighm, Igtp, Ikbip, Ikbkb, Ikbke, Il11, Il12a, Il12rb1, Il12rb2, Il13, Il13ra1, Il15, Il18, Il1b, Il1rn, Il2, Il21, Il22, Il22ra2,
Il24, Il3, Il31ra, Il34, Il4, Il4ra, Il5, Il6, Il7, Il9, Il9r, Ilf3, Ilk, Ilkap, Impa1, Impa2, Impact, Inca1, Incenp, Inhba, Inpp1, Inpp4b, Inpp5a, Inpp5b, Inpp5d,
Inpp5e, Inpp5f, Inpp5j, Inpp5k, Inppl1, Ins2, Insm1, Insr, Insrr, Invs, Ip6k2, Ip6k3, Iqgap1, Iqgap3, Irak1, Irak3, Irgm1, Irgm2, Irs1, Isl1, Itga2, Itgb1, Itgb1bp1, Itgb2, Itgb2l,
Itgb3, Itk, Itln1, Itpkb, Itpripl1, Jak1, Jak2, Jak3, Jtb, Jun, Kat2b, Kcnq2, Kcnq3, Kctd20, Kdm4d, Kdr, Khdc3, Kif14, Kirrel1, Kirrel2, Kit, Kitl, Klhl3, Klhl31, Kndc1,
Kras, Ksr1, L1cam, Large1, Lats1, Lats2, Lck, Ldb1, Ldb2, Lep, Lhpp, Lif, Lilra5, Limch1, Limd1, Lime1, Limk1, Limk2, Lmo4, Lmtk2, Lonp1, Lox, Lrp8, Lrrk1, Lrrk2,
Lrrn3, Ltf, Ltk, Lyn, Mad2l2, Maged1, Magi3, Mak, Maml1, Map2k1, Map2k2, Map2k3, Map2k4, Map2k5, Map2k6, Map2k7, Map3k1, Map3k10, Map3k11, Map3k12, Map3k13, Map3k14, Map3k2, Map3k20, Map3k3,
Map3k4, Map3k5, Map3k6, Map3k7, Map3k9, Map4k1, Map4k2, Map4k3, Map4k4, Mapk1, Mapk10, Mapk11, Mapk12, Mapk13, Mapk14, Mapk15, Mapk3, Mapk6, Mapk7, Mapk8, Mapk8ip1, Mapk8ip3, Mapk9, Mapkap1, Mapkapk2,
Mapkapk5, Mark1, Mark2, Mark3, Mark4, Mas1, Mast1, Mast2, Mast3, Mcemp1, Mcm7, Mcph1, Melk, Men1, Mertk, Met, Mettl13, Mfsd8, Midn, Mif, Mink1, Mir1896, Mir26a-1, Mir26a-2, Mir26b,
Mir301, Mir409, Mir423, Mir875, Mknk1, Mknk2, Mllt1, Mlst8, Mmd, Mmd2, Mmp9, Mob1b, Mob2, Morc3, Mprip, Mrnip, Mst1, Mst1r, Mstn, Mt3, Mtm1, Mtmr1, Mtmr2, Mtmr3, Mtmr4,
Mtmr6, Mtmr7, Mtmr9, Mtor, Musk, Mydgf, Mylk2, Myo3a, Myo3b, Ncam1, Nceh1, Ncl, Ndp, Ndufs4, Nedd9, Nek1, Nek10, Nek11, Nek2, Nek3, Nek4, Nek6, Nek7, Nf1, Nf2,
Ngf, Nherf1, Nhlrc1, Niban1, Nim1k, Nlk, Nlrc5, Nnt, Nod2, Nolc1, Nop53, Notch2, Nox4, Npm1, Nppa, Nprl2, Nptn, Nras, Nrbf2, Nrg1, Nrp1, Nsd1, Nt5c, Ntrk1, Ntrk2,
Nuak1, Nuak2, Nup62, Obscn, Ocrl, Odam, Ogt, Ooep, Osm, Oxsr1, P2rx7, Pak1, Pak2, Pak3, Pank3, Paqr3, Pard3, Pard6a, Parp14, Parp9, Pask, Pax6, Pbk, Pck1, Pcp4,
Pdcd10, Pdcd4, Pdcl3, Pde4d, Pdgfa, Pdgfb, Pdgfc, Pdgfd, Pdgfra, Pdgfrb, Pdk1, Pdk2, Pdk3, Pdk4, Pdp1, Pdp2, Pdxp, Peak1, Pebp1, Pecam1, Peli2, Pfkfb1, Phactr1, Phip, Phka1,
Phka2, Phkb, Phkg1, Phkg2, Phlpp1, Phlpp2, Pibf1, Pick1, Pik3c3, Pik3ca, Pik3cg, Pik3r1, Pik3r5, Pik3r6, Pikfyve, Pim1, Pim2, Pim3, Pin1, Pink1, Pip4p1, Pip4p2, Pkd1, Pkdcc, Pkia,
Pkib, Pkig, Pkn1, Pkn2, Pla2g6, Plaur, Plec, Plk1, Plk2, Plk4, Plpp1, Plpp2, Plpp3, Plpp4, Plpp5, Plpp6, Plppr1, Plppr2, Plppr3, Plppr4, Plppr5, Plxnb2, Pomk, Ppa1, Ppa2,
Ppargc1a, Ppia, Ppm1a, Ppm1b, Ppm1d, Ppm1e, Ppm1f, Ppm1g, Ppm1j, Ppm1m, Ppme1, Ppp1ca, Ppp1cb, Ppp1cc, Ppp1r12a, Ppp1r15a, Ppp1r15b, Ppp1r17, Ppp1r42, Ppp1r9b, Ppp2ca, Ppp2cb, Ppp2r1a, Ppp2r2a, Ppp2r3c,
Ppp2r3d, Ppp2r5b, Ppp2r5d, Ppp3ca, Ppp3cb, Ppp3cc, Ppp3r1, Ppp4c, Ppp4r3a, Ppp4r3b, Ppp5c, Ppp6c, Prdx3, Prkaa1, Prkaa2, Prkaca, Prkacb, Prkar1a, Prkar1b, Prkar2a, Prkar2b, Prkca, Prkcb, Prkcd, Prkce,
Prkcg, Prkch, Prkci, Prkcq, Prkcz, Prkd1, Prkd2, Prkdc, Prkg1, Prkg2, Prkn, Prkra, Prkrip1, Prkx, Prl3d1, Prlr, Prom2, Prpsap1, Prr5, Prr5l, Prrt1, Psen1, Psen2, Pskh1, Psmd10,
Pten, Ptger3, Ptgis, Ptk2, Ptk2b, Ptk6, Ptpn1, Ptpn11, Ptpn12, Ptpn13, Ptpn2, Ptpn22, Ptpn4, Ptpn5, Ptpn6, Ptpn7, Ptpn9, Ptpra, Ptprb, Ptprc, Ptprf, Ptprj, Ptprk, Ptprr, Ptprs,
Ptprt, Ptpru, Ptprz1, Pxn, Pycard, Rabgef1, Rac1, Rack1, Rad17, Rad51, Raf1, Ralbp1, Rap1a, Rap2a, Rap2b, Rap2c, Rapgef2, Rapgef3, Rara, Rarres2, Rasgrp1, Rassf2, Rb1, Rb1cc1, Rbks,
Rbl1, Rbl2, Reg1, Reg3b, Reln, Ret, Rgma, Rgn, Rgs14, Rho, Rhoa, Rictor, Riok2, Ripk1, Ripk2, Ripk3, Rock1, Rock2, Ropn1, Ropn1l, Ror2, Rorc, Ros1, Rpl5, Rps23rg1,
Rps6ka1, Rps6ka2, Rps6ka4, Rps6ka5, Rps6kb1, Rps6kb2, Rptor, Rspo1, Rsrc1, Rtraf, Runx3, Saa3, Sacm1l, Samsn1, Sash1, Sbk1, Sdc4, Sdcbp, Sdhaf2, Sema4d, Sema7a, Senp2, Sesn2, Sez6, Sez6l,
Sez6l2, Sfn, Sfrp1, Sfrp2, Sfrp5, Sgk1, Sgpp1, Sgpp2, Sh2d1b1, Sh2d1b2, Sh3bp5, Shb, Shpk, Sik1, Sik2, Sik3, Sirt1, Sirt2, Slamf8, Slc11a1, Slc1a1, Slfn1, Slit2, Slk, Smad1,
Smad2, Smad3, Smad5, Smad9, Smg1, Smg5, Smg8, Smok2b, Smpd3, Smtnl1, Smyd3, Snrk, Snx9, Socs1, Socs3, Socs4, Socs5, Sox9, Spag9, Spatc1l, Spdya, Spdye4a, Sphk1, Spink1, Spn,
Spry1, Spry2, Spry4, Sptbn4, Sqstm1, Src, Srcin1, Srms, Srpk1, Srpk2, Srpk3, Srpx2, Ssh1, Ssh2, St3gal1, Stat2, Stat4, Stat5a, Stil, Stk10, Stk11, Stk16, Stk17b, Stk24, Stk25,
Stk26, Stk3, Stk31, Stk33, Stk38, Stk38l, Stk39, Stk4, Stox1, Strada, Stradb, Syap1, Syk, Synj1, Synj2, Tab1, Tab2, Tada2a, Tada3, Taf7, Taok1, Taok3, Tardbp, Tbk1, Tbx1,
Tcl1, Tead1, Tek, Tesk2, Tfap4, Tgfa, Tgfb1, Tgfbr1, Tgfbr2, Thbs1, Thbs4, Thpo, Thtpa, Thy1, Tiam1, Tigar, Timm50, Tirap, Tkfc, Tlk1, Tlk2, Tlr1, Tlr4, Tlr6, Tlr7,
Tlr8, Tlr9, Tm9sf5, Tmed2, Tmem102, Tmem132c, Tmem225, Tnf, Tnfrsf14, Tnfrsf18, Tnfrsf4, Tnfsf18, Tnik, Tnk1, Tnk2, Tnks, Tns2, Tollip, Tom1l1, Tpd52l1, Tpx2, Traf2, Traf3ip1, Traf4, Traf6,
Trib1, Trib2, Trib3, Trim24, Trim28, Trim6, Trim65, Trp53rkb, Trp73, Trpc5, Trpc6, Trpm7, Trpt1, Tsacc, Tsc1, Tsc2, Tsg101, Tspan9, Tspyl2, Tssk2, Tssk4, Tssk6, Ttbk2, Ttc36, Ttk,
Txk, Tyro3, Ubash3b, Ube2k, Ucn, Ugt1a1, Uhmk1, Ulk1, Ulk2, Ulk3, Umod, Unc119, Uri1, Usp25, Uvrag, Vangl2, Vegfa, Vegfb, Vegfc, Vldlr, Vps25, Vrk1, Vrk2, Wdfy2, Wdr24,
Wdr59, Wee1, Wee2, Wnk1, Wnk2, Wnk3, Wnk4, Wnt1, Wnt3a, Wnt5a, Wnt9b, Xbp1, Yes1, Ywhaz, Zap70, Zbed3, Zc3h12a, Zeb2, Zfp418, Zfp592, Zfp622, Zfp91, Zfyve28, Zgpat, Zzef1

Set: GOBP_PHOSPHATE_CONTAINING_COMPOUND_METABOLIC_PROCESS
phosphate-containing compound metabolic process
Exact source: GO:0006796
